EEF1A1
Homo sapiens, Harmonizome dataset Hub Proteins Protein-Protein Interactions

eukaryotic translation elongation factor 1 alpha 1. This gene encodes an isoform of the alpha subunit of the elongation factor-1 complex, which is responsible for the enzymatic delivery of aminoacyl tRNAs to the ribosome. This isoform (alpha 1) is expressed in brain, placenta, lung, liver, kidney, and pancreas, and the other isoform (alpha 2) is expressed in brain, heart and skeletal muscle. This isoform is identified as an autoantigen in 66% of patients with Felty syndrome. This gene has been found to have multiple copies on many chromosomes, some of which, if not all, represent different pseudogenes. [provided by RefSeq, Jul 2008] (NCBI Entrez Gene Database, 1915)

Link: http://www.ncbi.nlm.nih.gov/gene/1915
Set type: hub protein
Association: protein-hub protein associations from aggregated protein-protein interaction data
Measurement: association by data aggregation

Genes (168):
MAPK14 BRMS1 IKBKG CKS2 GABARAP RPA2 YWHAZ RAD23B TGIF1 PLCG1 GADD45G TGFBR1 TMPRSS3 EXOSC4 TSPYL2 SRRM1 RSRC1 MAP3K7 PSG11 SRRM2 UBE2E3 ARRB2 DYNLL1 YWHAG MED19
APLP1 MAP1LC3A HLA-G GABARAPL2 RGS12 CRADD ANKRD24 VARS1 BTBD2 WARS1 MYSM1 MLLT3 PAPSS1 C4B BBS1 AXIN1 TRMT10C MME MED10 EGFR PTPN4 PTPRCAP DARS1 SNCA NFKBIL1
AGO2 CHUK CSF1 AK6 SUMO2 RNF10 NEU1 MAP1LC3B SFN EEF1A1 SULT1E1 SMAD4 GRB2 PLAUR ACTB LAMTOR5 TSPY1 IKBKB TMSB4X MDM2 LAMA4 PSMD11 XPO5 NR4A1 NRAS
LAMTOR1 MAD2L1BP AGO1 NEDD8 UBC ZNF24 SPHK1 SARS2 MRPL42 PRKCD RAD52 RFC5 MAP3K3 SET CRCT1 SHBG RAF1 SSR1 MAPK13 GUSBP1 TRDMT1 MAGED2 MNAT1 COX17 PABPC4
SLC2A4 XPOT PAFAH1B3 SERPINB9 IKBKE XRN2 KMT5C ARIH2 DLG4 TAF9 VARS2 UBQLN4 ZBTB16 MED9 MGMT POLR2C RAB27A ORMDL3 BBS4 TPT1 CCL18 PHYHIP DLEU1 ALDOA TP53BP2
H2AX RPLP1 RAP2A SMAD2 RAD23A PQBP1 PCDHA4 HNRNPK YJU2B EIF3F YWHAB MAP3K14 ITSN1 VCL POLE2 KIF1B MED29 SDHAF2 JDP2 BBS2 PAEP ZPR1 CASP9 ABTB2 GABARAPL1
PSG9 PASK TOPORS CBL CALM1 LSM3 PFN2 PRKCB ZCCHC10 STMN2 CLPB TTR RRAS HSPE1 FAS TP63 CSRP2 MYOC
